Organism: Homo sapiens
Source: miEAA, GO Annotations indirect mature

microRNAs (10):
- hsa-let-7c-5p
- hsa-miR-124-3p
- hsa-miR-16-5p
- hsa-miR-190a-3p
- hsa-miR-30c-5p
- hsa-miR-423-5p
- hsa-miR-5011-5p
- hsa-miR-5580-3p
- hsa-miR-6083
- hsa-miR-7-5p

microRNA set: neuroendocrine cell differentiation (GO:0061101)
